# SAP130 (Sin3A associated protein 130) (part 5 of 6)

Organism: Homo sapiens
Source: GTRD 20.06
Method: at least one ChIP-seq meta-cluster of the factor in the promoter, -1000 to +100 bp from the transcription start site

Bound genes, continued:
NUTM2B-AS1, NVL, NXF1, NXN, NXPH3, NXT1, NXT2, NYAP1, NYNRIN, OAF, OARD1, OAS1, OAS3, OASL2P, OAT, OAZ1, OAZ3, OBI1, OBSCN-AS1, OBSL1, OCEL1, OCIAD1, OCLN, OCRL, ODAD1,
ODAD3, ODAD4, ODAPH, ODC1, ODF2, ODF2L, ODR4, OGA, OGDH, OGDHL, OGFOD1, OGFOD2, OGFOD3, OGFR, OGFR-AS1, OGG1, OGT, OIP5, OIP5-AS1, OLA1, OLFM1, OLFM2, OLFML2B, OLFML3, OLMALINC,
OMA1, ONECUT1, ONECUT2, OPA1, OPA3, OPLAH, OPRM1, OPTN, OR2F1, OR2F2, OR7E14P, ORAI1, ORAI2, ORC2, ORC3, ORC5, ORC6, ORM1, ORM2, ORMDL1, ORMDL2, ORMDL3, OS9, OSBP, OSBP2,
OSBPL10, OSBPL11, OSBPL3, OSBPL6, OSBPL7, OSBPL8, OSBPL9, OSCAR, OSCP1, OSER1, OSER1-DT, OSGEP, OSGEPL1, OSGEPL1-AS1, OSGIN1, OSGIN2, OSMR, OSR2, OST4, OSTC, OSTF1, OSTM1, OTOF, OTUB1, OTUB2,
OTUD1, OTUD4, OTUD5, OTUD6B, OTUD6B-AS1, OTUD7A, OTUD7B, OTULIN, OTULIN-DT, OVCA2, OVGP1, OVOS2P, OXLD1, OXNAD1, OXR1, OXSM, OXSR1, OXTR, P2RX4, P2RX5, P2RX6, P2RX7, P2RY2, P2RY6, P2RY8,
P3H1, P3H2, P3H2-AS1, P3H3, P3H4, P4HA1, P4HA2, P4HB, PA2G4, PAAF1, PABIR1, PABIR2, PABIR3, PABPC1, PABPC4, PABPN1, PACC1, PACRG, PACRGL, PACS1, PACS2, PACSIN2, PACSIN3, PAEP, PAF1,
PAFAH1B1, PAFAH1B2, PAFAH1B3, PAFAH2, PAG1, PAGR1, PAH, PAICS, PAIP1, PAIP2, PAIP2B, PAK1IP1, PAK2, PAK4, PALB2, PALD1, PALLD, PALM, PALM3, PALMD, PALS1, PALS2, PAM, PAM16, PAN2,
PAN3, PANK1, PANK2, PANK3, PANO1, PANX1, PANX2, PAOX, PAPOLA, PAPOLG, PAPSS1, PAQR3, PAQR4, PAQR6, PAQR8, PAQR9, PAQR9-AS1, PARAIL, PARD3, PARD6A, PARD6B, PARD6G, PARD6G-AS1, PARG, PARGP1,
PARK7, PARL, PARN, PARP1, PARP10, PARP11, PARP12, PARP14, PARP16, PARP2, PARP3, PARP4, PARP9, PARPBP, PARS2, PART1, PARVA, PARVB, PASK, PATJ, PATL1, PATL1-DT, PATL2, PATZ1, PAX6,
PAX8, PAXBP1, PAXBP1-AS1, PBK, PBRM1, PBX2, PBX3, PBXIP1, PC, PCAT19, PCAT7, PCBD1, PCBD2, PCBP1-AS1, PCBP2, PCBP4, PCCA, PCCB, PCDH1, PCDH9, PCDHA8, PCDHB13, PCDHB16, PCDHB2, PCDHB8,
PCDHB9, PCDHGB1, PCDHGB4, PCDHGC3, PCED1A, PCF11, PCGF1, PCGF2, PCGF3, PCGF3-AS1, PCGF3-AS2, PCGF5, PCGF6, PCID2, PCIF1, PCK1, PCK2, PCLAF, PCLO, PCM1, PCMT1, PCMTD1, PCMTD2, PCNA, PCNP,
PCNT, PCNX1, PCNX3, PCNX4, PCNX4-DT, PCOLCE, PCOTH, PCSK1, PCSK1N, PCSK4, PCSK5, PCSK6, PCSK6-AS1, PCSK7, PCSK9, PCTP, PCYOX1L, PCYT1A, PCYT1B, PCYT2, PDAP1, PDCD1, PDCD10, PDCD11, PDCD2,
PDCD2L, PDCD4, PDCD5, PDCD6, PDCD6IP, PDCD7, PDCL, PDCL3, PDE11A, PDE2A, PDE2A-AS1, PDE3B, PDE4A, PDE4C, PDE4D, PDE4DIP, PDE4DIPP6, PDE5A, PDE6B, PDE6D, PDE7A, PDE8A, PDE9A, PDF, PDGFB,
PDGFRB, PDHA1, PDHB, PDHX, PDIA3, PDIA4, PDIA5, PDIA6, PDIK1L, PDK1, PDK2, PDK3, PDK4, PDLIM1, PDLIM2, PDLIM5, PDLIM7, PDP1, PDP2, PDPK2P, PDPR, PDPR2P, PDS5A, PDS5B, PDSS1,
PDSS2, PDX1, PDXDC1, PDXDC2P, PDXDC2P-NPIPB14P, PDXK, PDXP, PDXP-DT, PDZD11, PDZD7, PDZD8, PDZD9, PDZK1, PDZK1IP1, PEA15, PEAK3, PEBP1, PEBP4, PECR, PEDS1, PEDS1-UBE2V1, PEF1, PEG10, PEG3, PELATON,
PELI1, PELI3, PELO, PELO-AS1, PELP1, PELP1-DT, PEMT, PEPD, PER1, PER2, PER3, PERM1, PERP, PES1, PET100, PET117, PEX1, PEX10, PEX11A, PEX11B, PEX11G, PEX12, PEX14, PEX16, PEX19,
PEX2, PEX26, PEX3, PEX39, PEX5, PEX5L, PEX6, PFAS, PFDN1, PFDN2, PFDN4, PFDN5, PFDN6, PFKFB1, PFKFB2, PFKFB3, PFKFB3-AS1, PFKFB4, PFKL, PFKM, PFN1, PFN2, PGAM1, PGAM5, PGAP1,
PGAP2, PGAP3, PGAP4, PGAP6, PGBD1, PGBD2, PGBD4, PGBD5, PGD, PGF, PGGT1B, PGK1, PGLS, PGLS-DT, PGLYRP2, PGM2, PGM2L1, PGM3, PGM5P2, PGP, PGPEP1, PGRMC1, PGRMC2, PGS1, PHACTR2,
PHACTR4, PHAF1, PHB1, PHB2, PHC1, PHC2, PHC3, PHETA1, PHF1, PHF10, PHF11, PHF12, PHF13, PHF14, PHF19, PHF20, PHF20L1, PHF21A, PHF23, PHF24, PHF3, PHF5A, PHF6, PHF7, PHF8,
PHGDH, PHIP, PHKB, PHKG2, PHLDA1, PHLDA2, PHLDA3, PHLDB1, PHLDB2, PHLDB3, PHLPP1, PHLPP2, PHOSPHO1, PHOSPHO2, PHPT1, PHRF1, PHTF1, PHTF2, PHYH, PHYHD1, PHYHIP, PHYHIPL, PHYKPL, PI4K2A, PI4K2B,
PI4KA, PI4KAP1, PI4KAP2, PI4KB, PIAS1, PIAS2, PIAS3, PIAS4, PIBF1, PICALM, PICK1, PIDD1, PIERCE1, PIERCE2, PIEZO1, PIEZO2, PIF1, PIGA, PIGB, PIGBOS1, PIGC, PIGF, PIGG, PIGH, PIGK,
PIGL, PIGM, PIGN, PIGO, PIGO-AS1, PIGQ, PIGS, PIGT, PIGU, PIGV, PIGW, PIGX, PIGZ, PIH1D1, PIH1D2, PIK3C2A, PIK3C3, PIK3CA, PIK3CA-DT, PIK3CB, PIK3CD, PIK3CD-AS2, PIK3IP1, PIK3R1, PIK3R2,
PIK3R3, PIK3R4, PIKFYVE, PIM1, PIM2, PIM3, PIMREG, PIN1, PIN1-DT, PIN4, PINK1, PINX1, PIP4K2A, PIP4K2B, PIP4K2C, PIP4P1, PIP4P2, PIP5K1A, PIP5K1B, PIP5K1C, PIP5KL1, PIPOX, PIR, PISD, PITHD1,
PITPNA, PITPNA-AS1, PITPNB, PITPNC1, PITPNM1, PITPNM3, PITRM1, PITX1, PITX1-AS1, PITX3, PIWIL2, PIWIL4, PJA1, PJA2, PJVK, PKD1, PKD1L1, PKD1L2, PKD1P6, PKD2, PKDCC, PKHD1L1, PKIB, PKIG, PKLR,
PKM, PKMYT1, PKN1, PKN2, PKN3, PKNOX2, PKNOX2-DT, PKP2, PKP3, PKP4, PLA1A, PLA2G12A, PLA2G15, PLA2G1B, PLA2G4C, PLA2G4E-AS1, PLA2G4F, PLA2G6, PLAA, PLAAT5, PLAC8, PLAG1, PLAGL2, PLAT, PLAU,
PLAUR, PLBD2, PLCB3, PLCD1, PLCD3, PLCG1, PLCG1-AS1, PLCH1, PLCH2, PLCL1, PLCXD1, PLCXD2, PLD1, PLD2, PLD3, PLD6, PLEC, PLEKHA1, PLEKHA2, PLEKHA3, PLEKHA4, PLEKHA5, PLEKHA7, PLEKHA8, PLEKHA8P1,
PLEKHB1, PLEKHB2, PLEKHF1, PLEKHF2, PLEKHG2, PLEKHG3, PLEKHG4, PLEKHG5, PLEKHG6, PLEKHH1, PLEKHH2, PLEKHH3, PLEKHJ1, PLEKHM1, PLEKHM1P1, PLEKHM2, PLEKHM3, PLEKHN1, PLEKHO1, PLEKHO2, PLG, PLGRKT, PLIN2, PLIN3, PLIN4,
PLIN5, PLK1, PLK2, PLK3, PLK4, PLLP, PLOD1, PLOD2, PLOD3, PLPBP, PLPP1, PLPP3, PLPP5, PLPP6, PLPP7, PLPPR1, PLRG1, PLS1, PLS3, PLSCR1, PLSCR3, PLSCR4, PLTP, PLXDC1, PLXNA2,
PLXNA3, PLXNB1, PLXNB2, PLXNB3, PLXNC1, PLXND1, PM20D2, PMAIP1, PMEL, PMFBP1, PML, PMM1, PMP22, PMPCA, PMPCB, PMS1, PMS2, PMS2CL, PMS2P3, PMS2P4, PMS2P7, PMVK, PNCK, PNISR, PNKD,
PNKP, PNLIPRP2, PNMA1, PNMT, PNN, PNN-AS1, PNO1, PNP, PNPLA2, PNPLA3, PNPLA4, PNPLA6, PNPLA7, PNPLA8, PNPO, PNPT1, PNRC1, PNRC1-DT, PNRC2, POC1A, POC5, PODXL2, POFUT1, POFUT2, POFUT3,
POFUT4, POGK, POGLUT1, POGLUT2, POGZ, POLA1, POLA2, POLB, POLD1, POLD2, POLD3, POLD4, POLDIP2, POLE, POLE2, POLE3, POLE4, POLG, POLG-DT, POLG2, POLH, POLI, POLK, POLL, POLM,
POLN, POLQ, POLR1A, POLR1B, POLR1C, POLR1E, POLR1F, POLR1G, POLR1H, POLR1HASP, POLR2B, POLR2C, POLR2D, POLR2E, POLR2F, POLR2F-AS1, POLR2G, POLR2H, POLR2I, POLR2J, POLR2J3-UPK3BL2, POLR2J4, POLR2K, POLR2L, POLR2M,
POLR3A, POLR3B, POLR3C, POLR3D, POLR3E, POLR3F, POLR3G, POLR3GL, POLR3H, POLR3K, POLRMT, POM121, POM121C, POM121L2, POMGNT1, POMP, POMT1, POMT2, POMZP3, PON1, PON2, PON3, POP1, POP4, POP5,
POP7, POR, PORCN, PORCN-DT, POT1, POTEF, POU2AF1, POU2F1, POU2F2, POU4F1, POU6F1, POU6F2, POU6F2-AS1, PPA1, PPA2, PPAN, PPAN-P2RY11, PPARD, PPARG, PPARGC1A, PPARGC1B, PPAT, PPCDC, PPCS, PPEF1,
PPFIA1, PPFIA3, PPFIA4, PPFIBP1, PPFIBP2, PPHLN1, PPIA, PPIAP68, PPIB, PPIC, PPID, PPIE, PPIF, PPIG, PPIH, PPIL2, PPIL3, PPIL4, PPIL6, PPIP5K2, PPL, PPM1A, PPM1B, PPM1D, PPM1F,
PPM1G, PPM1H, PPM1J, PPM1K, PPM1K-DT, PPM1N, PPME1, PPOX, PPP1CA, PPP1CB, PPP1CC, PPP1R10, PPP1R11, PPP1R12A, PPP1R12A-AS1, PPP1R12C, PPP1R13L, PPP1R14B, PPP1R14B-AS1, PPP1R14D, PPP1R15A, PPP1R16A, PPP1R1B, PPP1R2, PPP1R21,
PPP1R26, PPP1R26-AS1, PPP1R35, PPP1R37, PPP1R3D, PPP1R3E, PPP1R3F, PPP1R3G, PPP1R42, PPP1R7, PPP1R8, PPP1R9A, PPP1R9B, PPP2CA, PPP2CB, PPP2R1A, PPP2R1B, PPP2R2A, PPP2R2D, PPP2R3B, PPP2R3C, PPP2R5A, PPP2R5B, PPP2R5C, PPP2R5D,
PPP2R5E, PPP3CA, PPP3CA-DT, PPP3CB, PPP3CB-AS1, PPP3R1, PPP4C, PPP4R1, PPP4R2, PPP4R3A, PPP4R3B, PPP4R3B-DT, PPP4R4, PPP5C, PPP5D1P, PPP6C, PPP6R1, PPP6R2, PPP6R3, PPRC1, PPT1, PPT2, PPT2-EGFL8, PPTC7, PPWD1,
PQBP1, PRADC1, PRAG1, PRANCR, PRAP1, PRC1, PRCC, PRCD, PRCP, PRDM10, PRDM10-DT, PRDM11, PRDM15, PRDM16, PRDM2, PRDM4, PRDM8, PRDX1, PRDX2, PRDX3, PRDX4, PRDX5, PRDX6, PRELID1, PRELID2,
PRELID3A, PREP, PREPL, PREX1, PRH1, PRH1-PRR4, PRICKLE3, PRIM1, PRIM2, PRIMPOL, PRKAA1, PRKAA2, PRKAB1, PRKACA, PRKACB, PRKAG1, PRKAR1A, PRKAR1B, PRKAR2A, PRKAR2A-AS1, PRKAR2B, PRKCA, PRKCD, PRKCE, PRKCG,
PRKCH, PRKCI, PRKCQ, PRKCQ-AS1, PRKCSH, PRKCZ, PRKCZ-DT, PRKD2, PRKDC, PRKN, PRKRA, PRKRIP1, PRKY, PRLHR, PRLR, PRM2, PRM3, PRMT1, PRMT2, PRMT2IP, PRMT3, PRMT5, PRMT5-DT, PRMT6, PRMT7,
PRMT9, PRNP, PROB1, PROC, PROCA1, PRODH2, PROKR1, PRORP, PRORSD1P, PROS1, PROSER1, PROSER2-AS1, PROSER3, PROX1, PROX1-AS1, PROZ, PRP4K, PRPF18, PRPF19, PRPF3, PRPF31, PRPF38B, PRPF4, PRPF40A, PRPF40B,
PRPF6, PRPF8, PRPH, PRPS1, PRPSAP1, PRPSAP2, PRR11, PRR13, PRR14, PRR14L, PRR15, PRR18, PRR29, PRR3, PRR4, PRR5, PRR5-ARHGAP8, PRR7, PRRC1, PRRC2A, PRRC2C, PRRG1, PRRG2, PRRT1, PRRT1B,
PRRT2, PRRT3-AS1, PRSS12, PRSS22, PRSS23, PRSS27, PRSS36, PRSS48, PRSS8, PRTG, PRUNE1, PRUNE2, PRXL2A, PRXL2B, PRXL2C, PSAPL1, PSAT1, PSCA, PSD, PSD2-AS1, PSD3, PSD4, PSEN1, PSEN2, PSENEN,
PSIP1, PSKH1, PSMA1, PSMA2, PSMA3, PSMA3-AS1, PSMA4, PSMA5, PSMA6, PSMA7, PSMB1, PSMB10, PSMB2, PSMB3, PSMB4, PSMB5, PSMB6, PSMB7, PSMB8, PSMB8-AS1, PSMB9, PSMC1, PSMC2, PSMC3, PSMC3IP,
PSMC4, PSMC5, PSMC6, PSMD1, PSMD10, PSMD11, PSMD12, PSMD13, PSMD14, PSMD14-DT, PSMD2, PSMD3, PSMD4, PSMD5, PSMD6, PSMD7, PSMD7-DT, PSMD8, PSMD9, PSME1, PSME2, PSME2P3, PSME3, PSME3IP1, PSME4,
PSMF1, PSMG1, PSMG2, PSMG3, PSMG3-AS1, PSMG4, PSORS1C1, PSPC1, PSPH, PSRC1, PSTK, PSTPIP1, PTAFR, PTAR1, PTBP1, PTBP2, PTBP3, PTCD1, PTCD2, PTCD3, PTCH1, PTCH2, PTDSS1, PTDSS2, PTEN,
PTER, PTGDR2, PTGDS, PTGER1, PTGER4, PTGES2, PTGES2-DT, PTGES3, PTGES3L, PTGES3L-AARSD1, PTGR1, PTGR2, PTGR3, PTH1R, PTHLH, PTK2, PTK2B, PTK6, PTK7, PTMA, PTMS, PTOV1, PTOV1-AS1, PTP4A1, PTP4A2,
PTPA, PTPDC1, PTPMT1, PTPN1, PTPN11, PTPN12, PTPN14, PTPN2, PTPN21, PTPN23, PTPN23-DT, PTPN4, PTPN6, PTPN9, PTPRA, PTPRF, PTPRG, PTPRG-AS1, PTPRH, PTPRK, PTPRM, PTPRN, PTPRN2, PTPRS, PTPRU,
PTRH1, PTRH2, PTRHD1, PTS, PTTG1, PTTG1IP, PUF60, PUM1, PUM2, PUM3, PURA, PURB, PURG, PURPL, PUS1, PUS10, PUS3, PUS7, PUS7L, PUSL1, PVALB, PVR, PVT1, PWP1, PWP2,
PWWP2A, PWWP3A, PXDC1, PXK, PXMP2, PXN, PXN-AS1, PXT1, PXYLP1, PYCR1, PYCR2, PYCR3, PYGB, PYGL, PYGO2, PYM1, PYROXD1, PYROXD2, PYURF, PYY, QARS1, QDPR, QKI, QNG1, QPCTL,
QRICH1, QRSL1, QSER1, QSOX1, QSOX2, QTGAL, QTRT1, QTRT2, R3HCC1, R3HCC1L, R3HDM1, R3HDM2, R3HDM2-DT, R3HDM4, R3HDML-AS1, RAB10, RAB11A, RAB11B, RAB11B-AS1, RAB11FIP1, RAB11FIP2, RAB11FIP3, RAB11FIP4, RAB11FIP5, RAB12,
RAB13, RAB14, RAB15, RAB17, RAB17-DT, RAB18, RAB1A, RAB1B, RAB20, RAB21, RAB22A, RAB23, RAB24, RAB26, RAB27A, RAB28, RAB29, RAB2A, RAB2B, RAB30, RAB30-DT, RAB31, RAB32, RAB33B, RAB33B-AS1,
RAB35, RAB35-AS1, RAB36, RAB37, RAB39A, RAB39B, RAB3A, RAB3C, RAB3D, RAB3GAP1, RAB3GAP2, RAB3IL1, RAB3IP, RAB3IP-DT, RAB40B, RAB40C, RAB42, RAB43, RAB4A, RAB4A-AS1, RAB4B, RAB5A, RAB5B, RAB5C, RAB5IF,
RAB6A, RAB7A, RAB8A, RAB8B, RAB9A, RABAC1, RABEP1, RABEP2, RABEPK, RABGAP1, RABGAP1L, RABGAP1L-DT, RABGEF1, RABGGTA, RABGGTB, RABIF, RABL2A, RABL2B, RABL3, RAC1, RACGAP1, RACK1, RAD1, RAD17, RAD18,
RAD21, RAD23A, RAD23B, RAD50, RAD51, RAD51-AS1, RAD51AP1, RAD51B, RAD51C, RAD51D, RAD52, RAD54B, RAD54L, RAD9A, RAD9B, RADIL, RADX, RAET1E, RAET1E-AS1, RAET1G, RAET1K, RAG1, RAI1, RAI14, RALA,
RALB, RALGAPA1, RALGAPA1P1, RALGAPA2, RALGAPB, RALGDS, RALGPS1, RALGPS2, RALY, RAMAC, RAMP1, RAN, RANBP1, RANBP10, RANBP2, RANBP3, RANBP3-DT, RANBP6, RANBP9, RANGAP1, RAP1A, RAP1B, RAP1GAP, RAP1GAP2, RAP1GDS1,
RAP2A, RAP2B, RAP2C, RAP2C-AS1, RAPGEF1, RAPGEF3, RAPGEF5, RAPGEF6, RAPH1, RARA, RARG, RARRES2, RARS1, RARS2, RASA1, RASA4, RASAL2, RASAL2-AS1, RASD1, RASGEF1C, RASGRF1, RASGRF2, RASGRP3, RASIP1, RASL10B,
RASL11A, RASL11B, RASSF1, RASSF1-AS1, RASSF3, RASSF3-AS1, RASSF4, RASSF5, RASSF6, RASSF7, RAVER1, RAVER2, RB1, RB1-DT, RB1CC1, RBAK, RBAK-RBAKDN, RBBP4, RBBP5, RBBP6, RBBP8, RBBP9, RBCK1, RBFA, RBFOX2,
RBIS, RBKS, RBL1, RBL2, RBM10, RBM12, RBM14, RBM14-RBM4, RBM15, RBM15-AS1, RBM15B, RBM17, RBM18, RBM19, RBM22, RBM23, RBM25, RBM26, RBM26-AS1, RBM28, RBM3, RBM33, RBM33-DT, RBM34, RBM39,
RBM4, RBM41, RBM42, RBM45, RBM47, RBM48, RBM5, RBM6, RBM7, RBM8A, RBMS1, RBMS2, RBMS3-AS3, RBMX, RBMX2, RBMXL1, RBP4, RBPJ, RBPMS, RBPMS-AS1, RBSN, RC3H1, RC3H1-DT, RC3H2, RCAN1,
RCAN3, RCBTB1, RCBTB2, RCC1, RCC1L, RCC2, RCC2-AS1, RCCD1, RCE1, RCL1, RCN1, RCN2, RCOR1, RCOR2, RCOR3, RDH10, RDH10-AS1, RDH11, RDH12, RDH13, RDH14, RDH5, RDM1P5, RDX, RECQL,
RECQL4, RECQL5, REEP2, REEP4, REEP5, REEP6, REL, REL-DT, RELA, RELB, RELCH, RELL2, RELN, RELT, RENBP, REPIN1, REPS1, REPS2, RER1, RERE, RERG, RESF1, RESP18, REST, RETREG2,
RETREG3, REV1, REV3L, REX1BD, REXO2, REXO4, REXO5, RF02164, RFC1, RFC2, RFC3, RFC4, RFC5, RFESD, RFFL, RFK, RFNG, RFPL2, RFT1, RFWD3, RFX1, RFX2, RFX3, RFX4, RFX5,
RFX5-AS1, RFXANK, RGCC, RGL1, RGL2, RGMB, RGMB-AS1, RGP1, RGPD8, RGS11, RGS12, RGS14, RGS20, RGS22, RGS3, RGS5, RGS9, RHBDD2, RHBDD3, RHBDF1, RHBDF2, RHBG, RHCE, RHCG, RHEB,
RHEX, RHNO1, RHOA, RHOB, RHOBTB2, RHOBTB2-AS1, RHOBTB3, RHOC, RHOD, RHOF, RHOG, RHOJ, RHOQ, RHOT1, RHOT2, RHPN1, RHPN1-AS1, RHPN2, RIBC1, RIBC2, RIC1, RIC8A, RIC8B, RICTOR, RIDA,
RIF1, RIGI, RIIAD1, RILP, RILPL1, RILPL2, RIMKLA, RIMOC1, RIMS3, RIN1, RIN2, RING1, RINT1, RIOK2, RIOK3, RIOX1, RIOX2, RIPK1, RIPK2, RIPK4, RIPOR1, RIT1, RITA1, RLF, RLIG1,
RLIM, RMC1, RMDN1, RMDN2, RMDN3, RMI1, RMI2, RMND1, RMND5A, RMND5B, RMP64, RMRP, RN7SK, RN7SKP114, RN7SKP119, RN7SKP130, RN7SKP175, RN7SKP193, RN7SKP57, RN7SKP92, RN7SL105P, RN7SL132P, RN7SL160P, RN7SL2, RN7SL211P,
RN7SL3, RN7SL30P, RN7SL346P, RN7SL363P, RN7SL382P, RN7SL444P, RN7SL513P, RN7SL521P, RN7SL525P, RN7SL621P, RN7SL635P, RN7SL684P, RN7SL688P, RN7SL692P, RN7SL736P, RN7SL774P, RN7SL784P, RN7SL832P, RNA5S11, RNA5SP146, RNA5SP152, RNA5SP155, RNA5SP19, RNA5SP21, RNA5SP221,
RNA5SP283, RNA5SP323, RNA5SP477, RNA5SP60, RNASE11, RNASE4, RNASEH1, RNASEH1-DT, RNASEH2A, RNASEH2B, RNASEH2C, RNASEK, RNASEK-C17orf49, RNASET2, RND1, RND2, RND3, RNF10, RNF103, RNF103-CHMP3, RNF11, RNF111, RNF113A, RNF114, RNF115,
RNF121, RNF122, RNF123, RNF126, RNF13, RNF130, RNF138, RNF139, RNF139-DT, RNF14, RNF141, RNF144B, RNF145, RNF146, RNF149, RNF152, RNF157-AS1, RNF166, RNF167, RNF168, RNF169, RNF170, RNF181, RNF183, RNF185,
RNF186, RNF187, RNF19A, RNF19B, RNF2, RNF20, RNF207, RNF208, RNF213, RNF213-AS1, RNF214, RNF215, RNF216, RNF216P1, RNF220, RNF24, RNF25, RNF26, RNF31, RNF34, RNF38, RNF4, RNF40, RNF41, RNF43,
RNF44, RNF5, RNF6, RNF7, RNF8, RNFT1, RNFT1-DT, RNFT2, RNGTT, RNH1, RNMT, RNPC3, RNPC3-DT, RNPEPL1, RNPS1, RNU1-1, RNU1-103P, RNU1-38P, RNU11, RNU2-17P, RNU4-1, RNU4-2, RNU4ATAC, RNU4ATAC18P, RNU5A-1,
RNU5A-8P, RNU5B-1, RNU5D-1, RNU5E-1, RNU5E-4P, RNU5F-1, RNU6-1, RNU6-1025P, RNU6-1106P, RNU6-1154P, RNU6-1160P, RNU6-1273P, RNU6-1276P, RNU6-1309P, RNU6-170P, RNU6-2, RNU6-237P, RNU6-316P, RNU6-317P, RNU6-323P, RNU6-369P, RNU6-409P, RNU6-430P, RNU6-431P, RNU6-433P,
RNU6-490P, RNU6-559P, RNU6-563P, RNU6-599P, RNU6-645P, RNU6-678P, RNU6-693P, RNU6-7, RNU6-728P, RNU6-745P, RNU6-821P, RNU6-826P, RNU6-859P, RNU6-874P, RNU6-880P, RNU6-883P, RNU6-919P, RNU6-92P, RNU6-993P, RNU6ATAC, RNU7-1, RNU7-160P, RNU7-195P, RNU7-27P, RNU7-70P,
RNU7-94P, RNVU1-14, RNVU1-15, RNVU1-19, RNVU1-2, RNVU1-24, RNVU1-27, RNVU1-28, RNVU1-2A, RNVU1-3, RNVU1-4, RNVU1-6, RNVU1-7, RNY1P11, RNY3, RNY3P16, RNY4, RNY4P10, RO60, ROBO1, ROBO3, ROBO4, ROCK1P1, ROCK2, ROGDI,
ROM1, ROMO1, ROPN1L, ROR1, RORA, RORA-AS1, RORC, RP2, RP9, RP9P, RPA1, RPA2, RPA3, RPAIN, RPAP1, RPAP2, RPAP3, RPE, RPF1, RPF2, RPGR, RPGRIP1, RPGRIP1L, RPH3A, RPH3AL,
RPIA, RPL10, RPL10A, RPL10P15, RPL11, RPL12, RPL12P3, RPL12P45, RPL13, RPL13A, RPL13P5, RPL14, RPL15, RPL17, RPL17-C18orf32, RPL18, RPL18A, RPL21, RPL21P42, RPL21P43, RPL22, RPL22L1, RPL23, RPL23A, RPL23AP21,
RPL23AP5, RPL23AP7, RPL23AP79, RPL23AP82, RPL23AP85, RPL24, RPL26, RPL26L1, RPL26L1-AS1, RPL27, RPL27A, RPL28, RPL29, RPL3, RPL30, RPL31, RPL32, RPL32P27, RPL32P3, RPL34, RPL34-DT, RPL34P1, RPL35, RPL35A, RPL35AP17,
RPL36, RPL36A, RPL36A-HNRNPH2, RPL37, RPL37A, RPL37A-DT, RPL38, RPL39, RPL3L, RPL4, RPL41, RPL4P6, RPL5, RPL5P11, RPL6, RPL7, RPL7A, RPL7L1, RPL7P44, RPL8, RPL9, RPL9P12, RPL9P14, RPL9P32, RPLP0,
RPLP0P10, RPLP0P2, RPLP1, RPLP2, RPN1, RPN2, RPP14, RPP21, RPP25L, RPP30, RPP38, RPP40, RPPH1, RPRD1B, RPRD2, RPRM, RPS10, RPS10-NUDT3, RPS11, RPS12, RPS13, RPS14, RPS15, RPS16, RPS17,
RPS18, RPS19, RPS19BP1, RPS2, RPS20, RPS20P28, RPS20P29, RPS21, RPS21-DT, RPS23, RPS24, RPS25, RPS26, RPS27, RPS27A, RPS27L, RPS28, RPS29, RPS2P37, RPS2P46, RPS2P6, RPS3, RPS3A, RPS4X, RPS4XP16,
RPS4Y1, RPS5, RPS6, RPS6KA1, RPS6KA3, RPS6KA5, RPS6KB1, RPS6KB2, RPS6KC1, RPS6KL1, RPS7, RPS8, RPS9, RPSAP31, RPSAP54, RPTOR, RPUSD1, RPUSD2, RPUSD3, RPUSD4, RRAD, RRAGA, RRAGB, RRAGC, RRAGC-DT,
RRAS, RRAS2, RRBP1, RREB1, RRM1, RRM2, RRM2B, RRN3, RRN3P3, RRP1, RRP12, RRP15, RRP1B, RRP36, RRP7A, RRP7BP, RRP8, RRP9, RRS1, RRS1-DT, RS1, RSAD1, RSAD2, RSBN1, RSBN1L,
RSF1, RSL1D1, RSL24D1, RSPH1, RSPH1-DT, RSPH10B, RSPH10B2, RSPH14, RSPH3, RSPH4A, RSPRY1, RSRC1, RSRC2, RSRP1, RSU1, RTBDN, RTBDN-AS1, RTCA, RTCB, RTEL1, RTEL1-TNFRSF6B, RTF1, RTF2, RTKN, RTKN2,
RTL10, RTL8C, RTL9, RTN2, RTN3, RTN4, RTN4IP1, RTN4R, RTN4RL1, RTN4RL2, RTP4, RTRAF, RTTN, RUBCN, RUFY1, RUFY2, RUFY3, RUFY4, RUMY1, RUMY2, RUMY4, RUNDC1, RUNDC3A, RUNDC3B, RUSC1,
RUSC1-AS1, RUSF1, RUSF1-DT, RUVBL1, RUVBL2, RWDD1, RWDD2A, RWDD2B, RWDD3, RWDD3-DT, RWDD4, RXFP3, RXFP4, RXRA, RXRB, RXYLT1, RYK, S100A1, S100A10, S100A11, S100A13, S100A14, S100A16, S100A2, S100A3,
S100A4, S100A6, S100P, S100PBP, S1PR4, SAA4, SAAL1, SAC3D1, SACK1D, SACK1G, SACK1H, SACM1L, SACS, SAE1, SAFB, SAFB2, SALL2, SAMD10, SAMD11, SAMD13, SAMD14, SAMD15, SAMD4A, SAMD4B, SAMM50,
SAMTOR, SANBR, SAP130, SAP18, SAP30, SAP30-DT, SAP30BP, SAP30L, SAP30L-AS1, SAPCD1, SAPCD2, SAR1A, SAR1B, SARAF, SARDH, SARM1, SARNP, SARS1, SARS2, SART1, SART3, SASH1, SASS6, SAT1, SAT1-DT,
SAT2, SATB2, SATB2-AS1, SAV1, SAXO1, SAXO2, SAXO3, SAXO4, SAXO5, SAXO6, SAYSD1, SBDS, SBDSP1, SBF1, SBF2-AS1, SBNO1, SBNO1-AS1, SBNO2, SC5D, SCAANT1, SCAF1, SCAF11, SCAF4, SCAF8, SCAI,
SCAMP1, SCAMP1-AS1, SCAMP2, SCAMP3, SCAMP4, SCAMP5, SCAND1, SCAND3, SCAND3-AS1, SCAP, SCAPER, SCARA3, SCARA5, SCARB1, SCARB2, SCARNA13, SCARNA16, SCARNA17, SCARNA2, SCAT1, SCAT8, SCCPDH, SCD, SCFD1, SCFD2,
SCG3, SCG5, SCGB2A2, SCGN, SCIRT, SCLT1, SCLY, SCMH1-DT, SCML1, SCML4, SCN1B, SCN2B, SCN4B, SCN5A, SCN8A, SCN9A, SCNN1A, SCNN1D, SCNN1G, SCO1, SCO2, SCOC, SCP2, SCPEP1, SCRIB,
SCRN2, SCRN3, SCRT1, SCTR-AS1, SCUBE1, SCUBE1-AS1, SCUBE2, SCYL1, SCYL2, SCYL3, SDAD1, SDAD1P1, SDC1, SDC2, SDC4, SDCBP, SDCBP2, SDCBP2-AS1, SDCCAG8, SDE2, SDF2, SDF2L1, SDF4, SDHA, SDHAF1,
SDHAF2, SDHAF3, SDHAP1, SDHAP2, SDHAP3, SDHAP4, SDHB, SDHC, SDHD, SDK1, SDK2, SDR39U1, SDR42E2, SDSL, SEC11A, SEC11C, SEC13, SEC14L1, SEC14L2, SEC14L5, SEC16A, SEC1P, SEC22A, SEC22B, SEC22C,
SEC23A, SEC23A-AS1, SEC23B, SEC23IP, SEC24A, SEC24B, SEC24B-AS1, SEC24C, SEC24D, SEC31A, SEC61A1, SEC61A2, SEC61B, SEC61G, SEC61G-DT, SEC62, SEC63, SECISBP2, SECISBP2L, SECTM1, SEH1L, SEL1L, SELENBP1, SELENOF, SELENOH,
SELENOI, SELENOK, SELENON, SELENOO, SELENOOLP, SELENOP, SELENOS, SELENOT, SELENOW, SEM1, SEMA3A, SEMA3B, SEMA3F, SEMA3G, SEMA4B, SEMA4C, SEMA4F, SEMA5B, SEMA6A, SEMA6A-AS1, SEMA6C, SEMA7A, SENP1, SENP2, SENP3,
SENP5, SENP6, SEPHS1, SEPSECS, SEPTIN1, SEPTIN10, SEPTIN11, SEPTIN2, SEPTIN4, SEPTIN5, SEPTIN7, SEPTIN7-DT, SEPTIN7P1, SEPTIN7P13, SEPTIN7P2, SEPTIN7P9, SEPTIN9, SEPTIN9-DT, SERAC1, SERBP1, SERF2, SERGEF, SERHL2, SERINC1, SERINC2,
SERINC3, SERINC4, SERP1, SERPINA1, SERPINA10, SERPINA11, SERPINA12, SERPINA3, SERPINA4, SERPINA5, SERPINA6, SERPINA7, SERPINB1, SERPINB6, SERPINB8, SERPINB9, SERPINC1, SERPIND1, SERPINE1, SERPINE2, SERPINF1, SERPINF2, SERPING1, SERPINH1, SERPINI1,
SERTAD2, SERTAD3, SERTAD3-AS1, SESN1, SESN2, SESTD1, SET, SETBP1, SETBP1-DT, SETD1A, SETD2, SETD3, SETD4, SETD5, SETD6, SETD9, SETDB1, SETDB2, SETMAR, SETX, SEZ6, SEZ6L, SEZ6L2, SF1, SF3A1,
SF3A2, SF3A3, SF3B1, SF3B2, SF3B3, SF3B4, SF3B5, SF3B6, SFI1, SFMBT1, SFN, SFPQ, SFR1, SFSWAP, SFT2D1, SFT2D2, SFT2D3, SFTPC, SFXN1, SFXN2, SFXN3, SFXN5, SGCB, SGCE, SGK1,
SGK2, SGK3, SGMS1, SGMS2, SGO1, SGO2, SGPL1, SGSH, SGSM1, SGSM3, SGTA, SGTB, SH2B1, SH2B2, SH2D3C, SH2D4A, SH2D5, SH2D6, SH3BGR, SH3BGRL, SH3BGRL2, SH3BGRL3, SH3BP1, SH3BP2, SH3BP4,
SH3BP5, SH3BP5L, SH3D19, SH3GL1, SH3GLB1, SH3GLB2, SH3KBP1, SH3PXD2A, SH3RF1, SH3RF2, SH3TC1, SH3YL1, SHANK2, SHARPIN, SHB, SHBG, SHC1, SHC2, SHCBP1, SHD, SHF, SHFL, SHH, SHISA5, SHKBP1,
SHLD2, SHLD3, SHMT1, SHOC2, SHOX2, SHPK, SHQ1, SHROOM1, SHROOM2, SHROOM3, SHTN1, SIAE, SIAH1, SIAH2, SIDT2, SIGIRR, SIGMAR1, SIK2, SIK3, SIKE1, SIL1, SIMC1, SIN3A, SIN3B, SINHCAF,
SIPA1, SIPA1L1, SIPA1L1-AS1, SIPA1L3, SIRAL1, SIRAL2, SIRT1, SIRT2, SIRT3, SIRT4, SIRT6, SIRT7, SIT1, SIX1, SIX4, SKA1, SKA2, SKA3, SKAP2, SKI, SKIC2, SKIC8, SKIDA1, SKIL, SKOR1-AS1,
SKP1, SKP2, SLAIN1, SLAIN2, SLBP, SLC10A3, SLC10A7, SLC11A1, SLC11A2, SLC12A1, SLC12A2, SLC12A2-DT, SLC12A4, SLC12A6, SLC12A7, SLC12A8, SLC12A9, SLC12A9-AS1, SLC13A3, SLC13A5, SLC14A1, SLC15A4, SLC16A1, SLC16A10, SLC16A13,
SLC16A3, SLC16A5, SLC16A6, SLC17A1, SLC17A2, SLC17A5, SLC17A6, SLC17A7, SLC17A9, SLC18B1, SLC19A1, SLC19A2, SLC1A4, SLC1A5, SLC20A1, SLC22A10, SLC22A11, SLC22A23, SLC22A31, SLC22A4, SLC22A9, SLC23A1, SLC23A2, SLC24A1, SLC25A1,
SLC25A10, SLC25A11, SLC25A12, SLC25A13, SLC25A14, SLC25A15, SLC25A16, SLC25A17, SLC25A18, SLC25A19, SLC25A20, SLC25A21, SLC25A22, SLC25A23, SLC25A24, SLC25A25, SLC25A26, SLC25A28, SLC25A29, SLC25A3, SLC25A30, SLC25A32, SLC25A33, SLC25A34, SLC25A35,
SLC25A36, SLC25A37, SLC25A38, SLC25A39, SLC25A4, SLC25A40, SLC25A42, SLC25A43, SLC25A44, SLC25A45, SLC25A46, SLC25A47, SLC25A48, SLC25A5, SLC25A5-AS1, SLC25A51, SLC26A1, SLC26A10P, SLC26A11, SLC26A2, SLC26A5, SLC26A6, SLC27A1, SLC27A2, SLC27A3,
SLC27A4, SLC27A5, SLC28A1, SLC28A2-AS1, SLC29A1, SLC29A3, SLC2A1, SLC2A1-DT, SLC2A10, SLC2A11, SLC2A13, SLC2A14, SLC2A2, SLC2A3, SLC2A4, SLC2A4RG, SLC2A6, SLC2A8, SLC2A9, SLC2A9-AS1, SLC30A1, SLC30A10, SLC30A5, SLC30A6, SLC30A6-DT,
SLC30A7, SLC30A9, SLC31A1, SLC31A2, SLC33A1, SLC33A2, SLC34A1, SLC35A1, SLC35A2, SLC35A3, SLC35A4, SLC35A5, SLC35B1, SLC35B2, SLC35B3, SLC35C1, SLC35D1, SLC35D2, SLC35D4, SLC35E1, SLC35E2B, SLC35E3, SLC35F2, SLC35F5, SLC35F6,
SLC35G1, SLC35G2, SLC35H1, SLC36A1, SLC36A3, SLC36A4, SLC37A2, SLC37A3, SLC37A4, SLC38A1, SLC38A10, SLC38A11, SLC38A12, SLC38A2, SLC38A2-AS1, SLC38A3, SLC38A4, SLC38A4-AS1, SLC38A5, SLC38A6, SLC38A7, SLC38A9, SLC39A1, SLC39A11, SLC39A13,
SLC39A14, SLC39A3, SLC39A4, SLC39A5, SLC39A6, SLC39A7, SLC39A8, SLC39A9, SLC3A2, SLC41A1, SLC41A2, SLC41A3, SLC41A3-AS1, SLC43A1, SLC43A2, SLC44A1, SLC44A2, SLC44A3, SLC44A3-AS1, SLC44A4, SLC45A4, SLC46A1, SLC47A1, SLC48A1, SLC49A3,
SLC49A4, SLC4A11, SLC4A1AP, SLC4A2, SLC4A5, SLC4A7, SLC50A1, SLC51A, SLC51B, SLC52A2, SLC5A10, SLC5A2, SLC5A3, SLC5A4-AS1, SLC5A6, SLC5A9, SLC60A1, SLC60A2, SLC60A2-DT, SLC61A1, SLC66A1, SLC66A2, SLC66A3, SLC67A1, SLC67A2,
SLC68A1, SLC6A12, SLC6A13, SLC6A14, SLC6A4, SLC6A6, SLC6A8, SLC6A9, SLC71A1, SLC71A2, SLC71A3P, SLC75A1, SLC7A1, SLC7A11, SLC7A2, SLC7A5, SLC7A6, SLC7A6OS, SLC7A7, SLC7A9, SLC8A2, SLC8B1, SLC9A1, SLC9A3-OT1, SLC9A5,
SLC9A6, SLC9A7, SLC9A8, SLC9B1, SLC9D1, SLCO2A1, SLCO2B1, SLCO4A1, SLF1, SLIRP, SLK, SLMAP, SLTM, SLU7, SLX4, SLX4IP, SLX9, SMAD1, SMAD2, SMAD3, SMAD3-AS1, SMAD4, SMAD5, SMAD6, SMAD7,
SMAGP, SMAP1, SMAP2, SMARCA1, SMARCA2, SMARCA4, SMARCA5, SMARCAD1, SMARCAD1-DT, SMARCAL1, SMARCC1, SMARCC2, SMARCD1, SMARCD2, SMARCD3, SMC1A, SMC1B, SMC2, SMC3, SMC4, SMC5, SMC6, SMCO4, SMCR8, SMDT1,
SMG1, SMG1P1, SMG1P3, SMG1P5, SMG5, SMG6, SMG7, SMG7-AS1, SMG8, SMG9, SMIM1, SMIM10L1, SMIM12, SMIM13, SMIM14, SMIM14-DT, SMIM15, SMIM2-AS1, SMIM20, SMIM24, SMIM26, SMIM29, SMIM30, SMIM5, SMIM7,
SMKR1, SMLR1, SMN2, SMNDC1, SMO, SMOC1, SMOX, SMPD1, SMPD2, SMPD3, SMPD4, SMPD4BP, SMS, SMTN, SMU1, SMUG1, SMURF2, SMYD2, SMYD3, SMYD4, SMYD5, SNAI1, SNAI3, SNAI3-AS1, SNAP23
